ZDHHC6 (Homo sapiens): relations recorded in curated interaction databases

ZDHHC6 interacts with A2ML1 (BioGRID) [PMID 33961781]; ADAM10 (IntAct) [PMID 25036101]; ADAM33 (IntAct/BioGRID) [PMID 28514442, 33961781]; BROX (BioGRID) [PMID 33961781]; BTC (BioGRID) [PMID 33961781]; C3AR1 (IntAct/BioGRID) [PMID 28514442, 33961781]; CANX (BioGRID) [PMID 35271311]; CCL1 (IntAct) [PMID 33179750]; CD226 (BioGRID) [PMID 33961781]; CD63 (BioGRID) [PMID 33961781]; CHRNA1 (BioGRID) [PMID 33961781]; CLDN17 (BioGRID) [PMID 33961781]; CMTR1 (BioGRID) [PMID 33961781]; CTSV (BioGRID) [PMID 33961781]; ECSCR (BioGRID) [PMID 33961781]; EPHA7 (IntAct/BioGRID) [PMID 35384245]; EPHB2 (IntAct/BioGRID) [PMID 35384245]; GOT2 (IntAct/HPRD) [PMID 16169070]; HNF4A (BIND) [PMID 14988562]; ICOSLG (IntAct/BioGRID) [PMID 28514442]; IL27RA (BioGRID) [PMID 33961781]; IMPA2 (BioGRID) [PMID 33961781]; IVL (BioGRID) [PMID 33961781]; KHDRBS1 (BioGRID) [PMID 22745667]; KLRG2 (IntAct/BioGRID) [PMID 28514442, 33961781].
ZDHHC6 interacts with KPRP (BioGRID) [PMID 33961781]; LAT (BioGRID) [PMID 33961781]; LCN2 (BioGRID) [PMID 33961781]; LDLRAD1 (BioGRID) [PMID 33961781]; LRRC32 (IntAct/BioGRID) [PMID 28514442, 33961781]; LRRC52 (BioGRID) [PMID 33961781]; LRTM2 (BioGRID) [PMID 33961781]; MOV10 (BioGRID) [PMID 22658674]; NCCRP1 (BioGRID) [PMID 33961781]; NTRK1 (IntAct/BioGRID) [PMID 35384245]; NXF1 (BioGRID) [PMID 22658674]; PLVAP (IntAct/BioGRID) [PMID 26186194, 28514442, 33961781]; POMK (IntAct/BioGRID) [PMID 26186194, 28514442, 32707033, 33961781]; ROR2 (IntAct/BioGRID) [PMID 35384245]; S100A2 (BioGRID) [PMID 33961781]; SDR9C7 (BioGRID) [PMID 33961781]; SERPINA3 (BioGRID) [PMID 33961781]; SERPINB4 (BioGRID) [PMID 33961781]; SH3GLB2 (BioGRID) [PMID 33961781]; SLC22A9 (IntAct/BioGRID) [PMID 28514442]; STS (IntAct/BioGRID) [PMID 28514442, 33961781]; SYT13 (BioGRID) [PMID 33961781]; TGFA (BioGRID) [PMID 33961781]; TGOLN2 (BioGRID) [PMID 35696571]; TIGIT (BioGRID) [PMID 33961781].
ZDHHC6 interacts with TSPAN2 (IntAct/BioGRID) [PMID 28514442, 33961781]; TSPAN5 (IntAct/BioGRID) [PMID 26186194, 28514442, 33961781]; VSIG4 (IntAct/BioGRID) [PMID 26186194, 28514442, 33961781]; WBP1 (IntAct/BioGRID) [PMID 26186194, 28514442, 33961781]; YTHDC1 (BioGRID) [PMID 34048709].
ZDHHC6 is in a complex with SELENOK (CORUM) [PMID 25368151].